HB20 binding targets
Arabidopsis thaliana, Plant Cistrome DAP-seq (O'Malley et al. 2016)

Family: Homeobox
Product: homeobox protein 20
GEO sample: GSM1925362
Assay: DAP-seq on PCR-amplified, unmethylated leaf genomic DNA
Peaks: 5911
Target rule: peak summit from 1,000 bp upstream to 200 bp downstream of the gene start

Genes with a peak near their start (2305):
4CL1, AAE12, AAO2, AAT1, AATP1, ABCA2, ABCB17, ABCC4, ABCC5, ABCE1, ABCG11, ABCG13, ABCG22, ABCG25, ABCG39, ABCG9, ABCI12, ABI1, ABIL3, ABIL4, ACA.l, ACAT2, ACD11, ACL, ACR5,
ACS, ACS11, ACS5, ADF1, ADF5, ADT4, AGK2, AGL23, AGL26, AGL48, AGL49, AGL79, AGL92, AGL99, AGO7, AGP13, AGP18, AGP24, AGP41, AGP7, AHG11, AIR3, AIR9, AKR2B, ALDH3H1,
ALG10, ALMT12, ALPHA DOX2, ALPHA-SNAP2, AMT1;3, AMT1;4, ANAC087, ANNAT2, ANT, AOX1D, APE2, APL2, APO3, APR1, APS4, ARAB-1, ARAD1, ARASP, AREB3, ARF19, ARI14, ARIA, ARL, ARL2, ARLA1C,
ARLA1D, ARO3, ARP5, ARR11, ARSK1, ARV1, ASA2, ASD2, ASE1, ASG1, ASG5, ASIL2, ASN2, ASP5, AT-HSFA5, At17.1, AT1G01170, AT1G01240, AT1G01260, AT1G01310, AT1G01490, AT1G01500, AT1G01540, AT1G02080, AT1G02210,
AT1G02320, AT1G02770, AT1G02990, AT1G03520, AT1G03820, AT1G03890, AT1G03982, AT1G03990, AT1G04040, AT1G04171, AT1G04360, AT1G04445, AT1G04680, AT1G04720, AT1G04780, AT1G04800, AT1G04810, AT1G04830, AT1G04990, AT1G05280, AT1G05290, AT1G05291, AT1G05370, AT1G05380, AT1G05870,
AT1G05925, AT1G05930, AT1G06000, AT1G06010, AT1G06135, AT1G06137, AT1G06480, AT1G06500, AT1G06990, AT1G07300, AT1G07440, AT1G07470, AT1G07485, AT1G07650, AT1G08032, AT1G08035, AT1G08165, AT1G08580, AT1G08590, AT1G08592, AT1G08670, AT1G08750, AT1G09310, AT1G09500, AT1G09645,
AT1G09794, AT1G10140, AT1G10380, AT1G10490, AT1G10682, AT1G10900, AT1G11340, AT1G11360, AT1G12015, AT1G12390, AT1G12870, AT1G12938, AT1G12990, AT1G13448, AT1G13610, AT1G13670, AT1G14040, AT1G14060, AT1G14070, AT1G14240, AT1G14430, AT1G14460, AT1G14470, AT1G14480, AT1G14910,
AT1G14960, AT1G15002, AT1G15010, AT1G15120, AT1G15350, AT1G15620, AT1G15640, AT1G16000, AT1G16020, AT1G16670, AT1G16800, AT1G16810, AT1G16850, AT1G16858, AT1G16860, AT1G16950, AT1G17400, AT1G17744, AT1G17780, AT1G18340, AT1G19190, AT1G19230, AT1G19240, AT1G19460, AT1G19620,
AT1G19900, AT1G20135, AT1G20970, AT1G21000, AT1G21395, AT1G21660, AT1G21670, AT1G21730, AT1G21770, AT1G22100, AT1G22160, AT1G22190, AT1G22230, AT1G22480, AT1G23050, AT1G23205, AT1G23220, AT1G23390, AT1G23720, AT1G23770, AT1G23940, AT1G23970, AT1G23980, AT1G24030, AT1G24110,
AT1G24405, AT1G24650, AT1G25230, AT1G26620, AT1G26680, AT1G26796, AT1G26880, AT1G26890, AT1G27020, AT1G27030, AT1G27050, AT1G27100, AT1G27540, AT1G27670, AT1G27850, AT1G28390, AT1G28395, AT1G28580, AT1G28630, AT1G28700, AT1G28710, AT1G28740, AT1G28750, AT1G29620, AT1G29780,
AT1G30020, AT1G30090, AT1G30280, AT1G30350, AT1G30660, AT1G30690, AT1G30760, AT1G30820, AT1G30830, AT1G30845, AT1G31163, AT1G31530, AT1G31710, AT1G31920, AT1G32090, AT1G32225, AT1G32610, AT1G32620, AT1G32700, AT1G32930, AT1G33250, AT1G33420, AT1G33680, AT1G33850, AT1G34220,
AT1G34270, AT1G34392, AT1G35330, AT1G35461, AT1G35780, AT1G36940, AT1G36950, AT1G36980, AT1G42525, AT1G43020, AT1G43330, AT1G43667, AT1G44010, AT1G44030, AT1G44542, AT1G44674, AT1G45230, AT1G45545, AT1G48280, AT1G49020, AT1G49030, AT1G49260, AT1G49310, AT1G49460, AT1G49730,
AT1G49840, AT1G49960, AT1G50630, AT1G50750, AT1G50820, AT1G50930, AT1G51030, AT1G51290, AT1G51320, AT1G51350, AT1G51402, AT1G51440, AT1G51540, AT1G51805, AT1G51850, AT1G51970, AT1G52200, AT1G52325, AT1G52330, AT1G52420, AT1G52750, AT1G52820, AT1G52860, AT1G52870, AT1G52905,
AT1G53400, AT1G53640, AT1G53950, AT1G54010, AT1G54020, AT1G54110, AT1G54500, AT1G54640, AT1G55050, AT1G55220, AT1G55230, AT1G55260, AT1G55270, AT1G55615, AT1G55750, AT1G55760, AT1G56020, AT1G56050, AT1G56220, AT1G56700, AT1G57580, AT1G57830, AT1G57980, AT1G58150, AT1G58265,
AT1G58602, AT1G59800, AT1G59835, AT1G59880, AT1G59885, AT1G60200, AT1G60525, AT1G60545, AT1G60680, AT1G60730, AT1G60740, AT1G60760, AT1G60900, AT1G61230, AT1G61660, AT1G61670, AT1G61920, AT1G62050, AT1G62370, AT1G62760, AT1G63010, AT1G63105, AT1G63340, AT1G63510, AT1G63520,
AT1G63850, AT1G63870, AT1G64235, AT1G64370, AT1G64380, AT1G64530, AT1G64800, AT1G65870, AT1G65900, AT1G65907, AT1G66440, AT1G66460, AT1G66660, AT1G66720, AT1G66852, AT1G66880, AT1G66940, AT1G67150, AT1G67210, AT1G67280, AT1G67325, AT1G67330, AT1G67480, AT1G67510, AT1G67580,
AT1G67780, AT1G67910, AT1G68160, AT1G68410, AT1G68420, AT1G68440, AT1G68568, AT1G68600, AT1G68810, AT1G69080, AT1G69150, AT1G69710, AT1G69900, AT1G70000, AT1G70030, AT1G70190, AT1G70250, AT1G70581, AT1G70740, AT1G70790, AT1G70880, AT1G70990, AT1G71020, AT1G71320, AT1G71360,
AT1G71710, AT1G72250, AT1G72420, AT1G72510, AT1G73510, AT1G73530, AT1G73580, AT1G73660, AT1G74450, AT1G74490, AT1G74940, AT1G75530, AT1G75590, AT1G75800, AT1G75870, AT1G76050, AT1G76065, AT1G76070, AT1G76110, AT1G76200, AT1G76580, AT1G76670, AT1G76810, AT1G76820, AT1G77100,
AT1G77525, AT1G77530, AT1G77580, AT1G77600, AT1G77650, AT1G77682, AT1G77992, AT1G78020, AT1G78070, AT1G78230, AT1G78410, AT1G78480, AT1G78560, AT1G79160, AT1G79170, AT1G80220, AT1G80470, AT1G80520, AT1G80570, AT1G80910, AT2G01023, AT2G01330, AT2G01480, AT2G01600, AT2G01690,
AT2G02498, AT2G02520, AT2G02630, AT2G02700, AT2G02780, AT2G02835, AT2G02840, AT2G02960, AT2G03240, AT2G03350, AT2G03370, AT2G03380, AT2G03550, AT2G03570, AT2G03780, AT2G03980, AT2G04045, AT2G04090, AT2G04115, AT2G04170, AT2G04360, AT2G04675, AT2G04680, AT2G05320, AT2G05812,
AT2G05914, AT2G05970, AT2G07020, AT2G07215, AT2G07687, AT2G08986, AT2G10440, AT2G10537, AT2G10921, AT2G11778, AT2G11910, AT2G12400, AT2G13150, AT2G13630, AT2G14060, AT2G14710, AT2G14910, AT2G15000, AT2G15260, AT2G15318, AT2G15320, AT2G15740, AT2G16405, AT2G16790, AT2G16800,
AT2G17300, AT2G18360, AT2G18370, AT2G18630, AT2G18680, AT2G18910, AT2G19010, AT2G19050, AT2G19390, AT2G19410, AT2G20060, AT2G20070, AT2G20080, AT2G20170, AT2G20280, AT2G20463, AT2G21110, AT2G21220, AT2G22060, AT2G22070, AT2G22420, AT2G22530, AT2G22890, AT2G23118, AT2G23360,
AT2G23755, AT2G23910, AT2G24060, AT2G24240, AT2G24550, AT2G24755, AT2G24860, AT2G24960, AT2G25185, AT2G25270, AT2G25310, AT2G25482, AT2G25605, AT2G25690, AT2G26160, AT2G26600, AT2G27460, AT2G27660, AT2G27830, AT2G27940, AT2G28200, AT2G28310, AT2G28360, AT2G28370, AT2G28410,
AT2G28671, AT2G28680, AT2G28725, AT2G29250, AT2G29620, AT2G29654, AT2G29660, AT2G30230, AT2G30350, AT2G30362, AT2G30460, AT2G30550, AT2G30700, AT2G31480, AT2G31490, AT2G31540, AT2G31560, AT2G31690, AT2G31740, AT2G31800, AT2G31810, AT2G31990, AT2G32280, AT2G32315, AT2G32470,
AT2G32760, AT2G32970, AT2G33710, AT2G33780, AT2G33847, AT2G33960, AT2G33970, AT2G34080, AT2G34185, AT2G34315, AT2G34355, AT2G34580, AT2G34585, AT2G34730, AT2G34750, AT2G34820, AT2G35170, AT2G35250, AT2G35260, AT2G35280, AT2G35470, AT2G35480, AT2G35640, AT2G35820, AT2G36053,
AT2G36090, AT2G36170, AT2G36255, AT2G36260, AT2G36330, AT2G36440, AT2G36860, AT2G36885, AT2G36930, AT2G36940, AT2G37140, AT2G38240, AT2G38905, AT2G39040, AT2G39130, AT2G39210, AT2G39865, AT2G39870, AT2G39920, AT2G39975, AT2G40250, AT2G40270, AT2G40360, AT2G40390, AT2G40430,
AT2G40530, AT2G40560, AT2G40570, AT2G40640, AT2G40820, AT2G40980, AT2G41050, AT2G41060, AT2G41160, AT2G41178, AT2G41475, AT2G41670, AT2G41890, AT2G42060, AT2G42100, AT2G42425, AT2G42970, AT2G43018, AT2G43340, AT2G43490, AT2G43800, AT2G43890, AT2G44090, AT2G44370, AT2G44380,
AT2G44600, AT2G45610, AT2G45720, AT2G46040, AT2G46050, AT2G46535, AT2G46630, AT2G46640, AT2G46890, AT2G47330, AT2G47340, AT2G47360, AT2G47440, AT2G47500, AT2G47530, AT2G47550, AT2G48060, AT3G01190, AT3G01202, AT3G01230, AT3G01516, AT3G01720, AT3G01730, AT3G01740, AT3G01880,
AT3G01890, AT3G02740, AT3G02750, AT3G03000, AT3G03230, AT3G03272, AT3G03280, AT3G03550, AT3G03828, AT3G04140, AT3G04390, AT3G04732, AT3G05110, AT3G05220, AT3G05685, AT3G05950, AT3G06130, AT3G06210, AT3G06760, AT3G07320, AT3G07425, AT3G07500, AT3G07510, AT3G07540, AT3G07600,
AT3G07660, AT3G07670, AT3G08490, AT3G08530, AT3G08840, AT3G09020, AT3G09140, AT3G09735, AT3G09960, AT3G10040, AT3G10290, AT3G10300, AT3G10330, AT3G10815, AT3G10820, AT3G10900, AT3G11690, AT3G11780, AT3G11800, AT3G12710, AT3G13040, AT3G13225, AT3G13370, AT3G13437, AT3G13480,
AT3G13560, AT3G13650, AT3G13670, AT3G14067, AT3G14185, AT3G14190, AT3G14280, AT3G14395, AT3G14520, AT3G14540, AT3G14840, AT3G14880, AT3G15470, AT3G15518, AT3G15605, AT3G15770, AT3G16117, AT3G16120, AT3G16180, AT3G16432, AT3G16530, AT3G16670, AT3G16840, AT3G17160, AT3G17740,
AT3G17750, AT3G17800, AT3G18060, AT3G18773, AT3G18840, AT3G18952, AT3G19030, AT3G19035, AT3G19055, AT3G19070, AT3G19340, AT3G19360, AT3G19530, AT3G19895, AT3G20030, AT3G20800, AT3G21620, AT3G21690, AT3G21950, AT3G21960, AT3G22104, AT3G22240, AT3G22260, AT3G22600, AT3G22620,
AT3G22810, AT3G23090, AT3G23270, AT3G23570, AT3G23690, AT3G23750, AT3G24120, AT3G24513, AT3G25590, AT3G25700, AT3G25716, AT3G25805, AT3G25810, AT3G25950, AT3G26445, AT3G26550, AT3G26561, AT3G26610, AT3G26720, AT3G26880, AT3G26950, AT3G27210, AT3G27360, AT3G27390, AT3G27520,
AT3G27835, AT3G27910, AT3G28270, AT3G28321, AT3G28330, AT3G28440, AT3G28690, AT3G28790, AT3G28940, AT3G29070, AT3G29140, AT3G29180, AT3G29410, AT3G29720, AT3G30320, AT3G30730, AT3G31430, AT3G32050, AT3G32052, AT3G42970, AT3G43180, AT3G43890, AT3G43940, AT3G43950, AT3G43960,
AT3G44091, AT3G44160, AT3G44370, AT3G44590, AT3G44610, AT3G44713, AT3G45093, AT3G45110, AT3G45243, AT3G45410, AT3G45680, AT3G45700, AT3G45840, AT3G45950, AT3G45955, AT3G46190, AT3G46270, AT3G46470, AT3G46904, AT3G46990, AT3G47400, AT3G47920, AT3G47980, AT3G48180, AT3G48400,
AT3G48460, AT3G48600, AT3G48660, AT3G48760, AT3G48950, AT3G48980, AT3G49040, AT3G49230, AT3G49300, AT3G49460, AT3G49520, AT3G49925, AT3G50140, AT3G50150, AT3G50290, AT3G50337, AT3G50560, AT3G50570, AT3G50665, AT3G50780, AT3G50810, AT3G50840, AT3G51010, AT3G51057, AT3G51100,
AT3G51150, AT3G51171, AT3G51330, AT3G51400, AT3G52120, AT3G52530, AT3G52565, AT3G52570, AT3G52920, AT3G53010, AT3G53080, AT3G53400, AT3G53402, AT3G53830, AT3G54000, AT3G54070, AT3G54190, AT3G54200, AT3G54440, AT3G54550, AT3G54780, AT3G54790, AT3G54800, AT3G55420, AT3G55566,
AT3G55573, AT3G55580, AT3G55720, AT3G55760, AT3G56050, AT3G56200, AT3G56370, AT3G57220, AT3G57380, AT3G57420, AT3G57540, AT3G57630, AT3G58060, AT3G58090, AT3G59020, AT3G59210, AT3G59650, AT3G59680, AT3G59730, AT3G59765, AT3G60560, AT3G60680, AT3G61160, AT3G61290, AT3G61300,
AT3G61480, AT3G61610, AT3G61700, AT3G61790, AT3G61898, AT3G62040, AT3G62050, AT3G62200, AT3G62270, AT3G62310, AT3G62499, AT3G62570, AT3G62820, AT3G63090, AT3G63210, AT3G63233, AT3G63460, AT4G00305, AT4G00467, AT4G01260, AT4G01330, AT4G01335, AT4G01455, AT4G01650, AT4G01703,
AT4G01730, AT4G01890, AT4G01920, AT4G01925, AT4G02420, AT4G02690, AT4G02715, AT4G02840, AT4G03200, AT4G03635, AT4G04745, AT4G05160, AT4G05400, AT4G05497, AT4G05630, AT4G05632, AT4G07786, AT4G08039, AT4G08345, AT4G08630, AT4G08640, AT4G08691, AT4G09070, AT4G09100, AT4G09110,
AT4G09120, AT4G09170, AT4G09630, AT4G09690, AT4G09760, AT4G09930, AT4G10160, AT4G10210, AT4G10330, AT4G10470, AT4G10530, AT4G10870, AT4G10895, AT4G10970, AT4G11020, AT4G11190, AT4G11270, AT4G11393, AT4G11430, AT4G11550, AT4G11745, AT4G11910, AT4G11930, AT4G12432, AT4G12670,
AT4G12950, AT4G13040, AT4G13050, AT4G13230, AT4G13245, AT4G13600, AT4G14000, AT4G14380, AT4G14746, AT4G14819, AT4G14990, AT4G15060, AT4G15061, AT4G15160, AT4G15460, AT4G15520, AT4G15545, AT4G15610, AT4G15700, AT4G15990, AT4G16070, AT4G16180, AT4G16190, AT4G16200, AT4G16220,
AT4G16230, AT4G16450, AT4G16560, AT4G16765, AT4G16930, AT4G17080, AT4G17260, AT4G17280, AT4G17430, AT4G17440, AT4G17453, AT4G17790, AT4G17830, AT4G17975, AT4G18180, AT4G18260, AT4G18340, AT4G18380, AT4G18570, AT4G18670, AT4G18690, AT4G18823, AT4G18930, AT4G19220, AT4G19450,
AT4G19500, AT4G19670, AT4G19829, AT4G19860, AT4G20820, AT4G21580, AT4G21630, AT4G21930, AT4G21970, AT4G22120, AT4G22160, AT4G22214, AT4G22420, AT4G22430, AT4G22870, AT4G23040, AT4G23050, AT4G23090, AT4G23390, AT4G23432, AT4G23670, AT4G23740, AT4G23895, AT4G24015, AT4G24070,
AT4G24100, AT4G24275, AT4G24790, AT4G25030, AT4G25250, AT4G25400, AT4G25620, AT4G25660, AT4G25845, AT4G26120, AT4G26255, AT4G26470, AT4G26650, AT4G26810, AT4G26820, AT4G27190, AT4G27380, AT4G27595, AT4G27654, AT4G27740, AT4G28030, AT4G28230, AT4G29310, AT4G29440, AT4G29620,
AT4G29930, AT4G30170, AT4G30350, AT4G30410, AT4G30750, AT4G30760, AT4G30770, AT4G30910, AT4G30990, AT4G31140, AT4G31470, AT4G31480, AT4G31930, AT4G32020, AT4G32375, AT4G32800, AT4G32970, AT4G33280, AT4G33730, AT4G33740, AT4G33985, AT4G34380, AT4G34800, AT4G34810, AT4G34910,
AT4G35030, AT4G35240, AT4G35519, AT4G35670, AT4G35690, AT4G35710, AT4G35837, AT4G35840, AT4G35880, AT4G35985, AT4G35987, AT4G36245, AT4G36370, AT4G36850, AT4G36945, AT4G37020, AT4G37100, AT4G37225, AT4G37235, AT4G37480, AT4G38030, AT4G38040, AT4G38690, AT4G38860, AT4G39270,
AT4G39720, AT4G39745, AT4G39795, AT4G40011, AT59, AT5G01075, AT5G01090, AT5G01215, AT5G01230, AT5G01300, AT5G01320, AT5G01365, AT5G01710, AT5G01712, AT5G02140, AT5G02230, AT5G02330, AT5G02420, AT5G02930, AT5G03010, AT5G03130, AT5G03310, AT5G03345, AT5G03435, AT5G03500,
AT5G03820, AT5G03830, AT5G04440, AT5G04860, AT5G05050, AT5G05230, AT5G05280, AT5G05282, AT5G05650, AT5G05945, AT5G06050, AT5G06370, AT5G06380, AT5G06520, AT5G06770, AT5G07020, AT5G07225, AT5G07230, AT5G07420, AT5G07571, AT5G07770, AT5G07940, AT5G07970, AT5G08440, AT5G08520,
AT5G08580, AT5G08650, AT5G08660, AT5G09620, AT5G10160, AT5G10190, AT5G10278, AT5G10420, AT5G10770, AT5G10960, AT5G10990, AT5G11000, AT5G11080, AT5G11940, AT5G12043, AT5G12050, AT5G12323, AT5G14105, AT5G14290, AT5G14360, AT5G14460, AT5G14480, AT5G14790, AT5G15320, AT5G15570,
AT5G15700, AT5G15710, AT5G16730, AT5G17073, AT5G17740, AT5G17795, AT5G18090, AT5G18310, AT5G18550, AT5G19340, AT5G19490, AT5G19500, AT5G19580, AT5G19590, AT5G20110, AT5G20447, AT5G20700, AT5G20736, AT5G20860, AT5G20885, AT5G21100, AT5G21970, AT5G22100, AT5G22315, AT5G22810,
AT5G22960, AT5G23430, AT5G23550, AT5G24206, AT5G25030, AT5G25040, AT5G25757, AT5G26290, AT5G26630, AT5G26670, AT5G26740, AT5G26810, AT5G26890, AT5G27238, AT5G27330, AT5G27340, AT5G27440, AT5G27606, AT5G27850, AT5G27930, AT5G28040, AT5G28300, AT5G32470, AT5G34869, AT5G35200,
AT5G35460, AT5G35526, AT5G35540, AT5G35570, AT5G35732, AT5G35945, AT5G36130, AT5G37478, AT5G37790, AT5G38270, AT5G38690, AT5G38980, AT5G39365, AT5G39370, AT5G39480, AT5G39970, AT5G40270, AT5G40590, AT5G40595, AT5G40600, AT5G40900, AT5G41350, AT5G41440, AT5G41908, AT5G42370,
AT5G42410, AT5G42530, AT5G42660, AT5G42840, AT5G43150, AT5G43420, AT5G43450, AT5G43455, AT5G43460, AT5G43540, AT5G43680, AT5G43710, AT5G43920, AT5G43960, AT5G44350, AT5G44390, AT5G44574, AT5G44578, AT5G44820, AT5G44860, AT5G44900, AT5G44910, AT5G44980, AT5G45275, AT5G45280,
AT5G45470, AT5G45475, AT5G45540, AT5G45840, AT5G46100, AT5G47060, AT5G47180, AT5G47330, AT5G47540, AT5G47590, AT5G47890, AT5G47940, AT5G48280, AT5G48290, AT5G48310, AT5G48320, AT5G48657, AT5G48660, AT5G49140, AT5G49152, AT5G49280, AT5G49600, AT5G49900, AT5G49990, AT5G50170,
AT5G50760, AT5G51730, AT5G51770, AT5G51910, AT5G52070, AT5G52150, AT5G52420, AT5G52730, AT5G52790, AT5G53100, AT5G53140, AT5G53320, AT5G53330, AT5G53380, AT5G53480, AT5G53486, AT5G53500, AT5G53540, AT5G53570, AT5G53780, AT5G53790, AT5G54145, AT5G54200, AT5G54215, AT5G54340,
AT5G54360, AT5G54585, AT5G54850, AT5G54855, AT5G55140, AT5G55180, AT5G55350, AT5G55530, AT5G55560, AT5G55640, AT5G55650, AT5G56040, AT5G56075, AT5G56530, AT5G56850, AT5G56960, AT5G57035, AT5G57070, AT5G57270, AT5G57567, AT5G57670, AT5G57770, AT5G58790, AT5G59110, AT5G59732,
AT5G59770, AT5G59960, AT5G60000, AT5G60010, AT5G60022, AT5G60370, AT5G60400, AT5G60553, AT5G61240, AT5G61290, AT5G61340, AT5G61412, AT5G61940, AT5G61970, AT5G62620, AT5G62780, AT5G63190, AT5G63220, AT5G63270, AT5G63280, AT5G63410, AT5G64030, AT5G64430, AT5G64550, AT5G64552,
AT5G64670, AT5G64816, AT5G65030, AT5G65250, AT5G65340, AT5G65360, AT5G65370, AT5G65650, AT5G65880, AT5G65910, AT5G66050, AT5G66430, AT5G66567, AT5G66568, AT5G66590, AT5G66650, AT5G66710, AT5G66815, AT5G67130, AT5G67390, AT5G67550, AT5G67610, AtCDC48C, ATCSA-1, ATCSLB05,
ATG12A, ATG8F, ATH1, ATK4, ATL15, ATL9, ATML1, AtMYB103, ATOBGM, ATPMEPCRD, AtS40-3, ATSK12, AUF2, AUG4, AVA-P4, AXR3, AXS1, BAM1, BAM2, BAM7, BAS1, BBX12, BBX15, BDG1, BEL1,
BFT, BGAL1, BGAL12, BGAL5, BGAL8, BGLU18, BGLU22, BGLU47, bHLH071, bHLH115, BIP3, BMY3, BOR1, BPA1, BRI1, BRL2, BRL3, BSK2, BST1, BTR1L, BZIP60, BZO2H3, CAM3, Cand3, CAT2,
CAT3, CAT6, CAX3, CAX5, CBL9, CCB4, CcdA, CCL, CCR1, CCS52A2, CDPK9, CEP1, CEP2, CER4, CES101, CESA2, CESA6, CHIA, CHX23, CIP111, CIP7, CIPK12, CIPK5, CIPK9, CKL6,
CKX7, CLE12, CLE14, CLE21, CLE27, CLE8, CNBT1, CNGC1, CNGC12, CNGC17, CNGC18, CNGC3, CNGC7, CNX5, COPT2, COR413-PM2, CPC, cpHsc70-2, CPK6, CRA1, CRCK3, CRK, CRK25, CRR7, CSLA03,
CSLA14, CSLC12, CSLD5, CST, CSY1, CTF2B, CUL4, CWINV2, CXE16, CYCP3;2, CYCP4;2, CYN, CYP705A1, CYP705A12, CYP705A19, CYP705A33, CYP706A5, CYP707A1, CYP709B1, CYP710A1, CYP711A1, CYP714A1, CYP71A19, CYP71A24, CYP71B11,
CYP71B16, CYP71B2, CYP71B20, CYP71B28, CYP71B30P, CYP71B37, CYP76C2, CYP82C4, CYP86A7, CYP90D1, CYP91A2, CYP94B1, CYP96A4, CYS2, D6PK, ddf2, DEG2, DELTA-TIP, DES1, DGD2, DGK3, DGL, DHAR1, DHDPS2, DHNAT2,
DIN4, DL1D, DML1, DND1, DPMS3, DRT100, DTX35, DUR3, E1 ALPHA, E12A11, EC1.4, ECT8, EDA11, EDS5, EER4, EIF3A, EIF3C, eIFiso4G2, ELP, EMB1030, emb1138, EMB1144, EMB140, emb2171, EMB2296,
emb2410, emb2739, EMB2745, EMB3135, EME1B, ENODL12, ENODL19, ENT6, ENT7, EOL1, ERD2, ERF53, ERF71, ERF8, ESE2, ESL1, ESR1, ETT, EXO70D1, EXO70H5, EXP3, EXPA17, EXPA22, FAAH, FAB1A,
FAH1, FAO3, FAS2, FBA8, FD3, FED A, FHA2, FIM5, FIP1, FLA1, FLA7, FLS3, FLS5, FMO GS-OX1, FOLK, FRB1, FRD3, FRI, FUS3, FUS9, FUT4, FUT9, G18F, GA2OX6, GA2OX8,
GAD, GAE5, GALS3, GAMMA CA1, GAMT2, GATA7, GAUT11, GAUT14, GBF2, GDI1, GDI2, GDU4, GEM, GEX2, GGP1, GGPS3, GH9B10, GH9C2, GID1B, GIS, GL22, GLC, GLL22, GLP5, GLR2.2,
GLTP1, GLX2-4, GLYR1, GME, GolS3, GolS4, GONST3, GONST4, GPP1, GPT2, GRF1, GRH1, GRL, GSL03, GSL8, GSR 1, GSTF10, GSTU19, GSTU23, GSTU3, GSTU4, GT2, GTB1, GulLO5, GUN1,
HAT1, HB-12, HB-2, HB-3, HB22, HB28, HB33, HB4, HCC2, HCF109, HDA6, HDA7, HDG11, HDG3, HDG8, HDT4, HERK1, HEXO2, HHP4, HIK, HIPP21, HMA2, HMGB1, HMGB2, HO2,
HOL1, HOS3-1, HSFB3, HSFC1, HSL1, Hsp89.1, HSP91, HTA11, HVA22D, HWS, HY2, HYD1, IAA16, IAA33, IBM1, ICE1, ICK5, ICR1, IDA, IDL1, IGMT1, IIL1, IM, IMPA-5, IQD12,
IQD28, IQD29, IRT2, IRX9-L, J2, JAL22, JAL23, JAL34, JAZ4, JR1, KAI2, KAS III, KCO6, KCS19, KCS21, KEA2, Kin3, KLCR2, KOB1, KRP2, La1, LAC7, LAC8, LACS6, LAF1,
LAG1, LAS, LAS1, LBD14, LBD16, LBD27, LBD35, LBD37, LBD39, LBD9, LCR20, LCR21, LCR24, LCR3, LCR48, LCR63, LCR69, LCR7, LCR81, LDL2, LECRKA4.2, LEP, LGO, LGT9, LHCA2,
LHCB3, LHT2, LINC3, LNG2, LOL1, LON4, LOX5, LPPepsilon1, LpxD1, LSH5, LSH6, LSH7, LSU2, LTP4, LUL4, LUP1, LUP5, LYK4, LZF1, MAN1, MAP65-8, MAP70-5, MAPKKK14, MAPKKK20, MBR1,
MC6, MDHAR, MDP40, MEE11, MEE14, MEE21, MEE59, MEE60, MEE62, MEE66, MEF3, MEO, MGT1, MGT2, MHX, MIF1, MIF3, MIR157a, MIR164c, MIR166e, MIR167a, MIR172e, MIR173, MIR2111a, MIR391,
MIR823, MIR869, MKK7, MKS1, ML2, MLP329, MLP34, MLP423, MOB1-like, MPK20, MPK9, MPPalpha, MRB1, MSI3, MSL10, MSR1, MSS1, MT2A, MT3, MTHFR2, MTN1, MVD1, MYB114, MYB122, MYB2,
MYB21, MYB28, MYB29, MYB34, MYB37, MYB40, MYB42, MYB76, MYB89, MYC2, MYR1, NAC007, NAC036, NAC061, NAC076, NAC096, NAC1, NAC6, NADK1, NADP-ME2, NAGS1, NAP, NAPRT2, NAXT1, NdhS,
NDP1, NDPK1, NEK2, NEK3, NEK6, NF-YA3, NF-YA6, NF-YA9, NFU1, NFU3, NGA3, NHX3, NHX5, NiaP, NIP6;1, NLP1, NOI, NPC1, NPC6, NRAMP6, NRPB8B, NS1, NST1, NTL, NTM1,
NUDT12, NUDT21, NUDX25, OCT2, OMT1, OPS, OPT5, ORP4B, OTP81, OZF2, p24delta5, PAE2, PAL3, PAO2, PAO5, PAP19, PAP3, PARP1, PAT1, PBE1, PBP1, PCME, PCR2, PDC3, PDE135,
PDE318, PDE327, PDF2.5, PDIL1-6, PDLP1, PEL1, PEN1, PES2, PFD5, PFK1, PGPS2, PGR7, PGSIP5, PHT1;1, PHT4;1, PHT4;2, PHT4;3, PIL6, PIN8, PIP1;5, PIP1A, PIP1C, PIP2B, PIP3, PIP5K1,
PIRL5, PK1B, PKT4, PLA2-ALPHA, PLC9, PLL1, PLP6, PMSR2, POLA3, PP2-A12, PPa4, PPOX, PRA1.B2, PRE1, PRF1, PRN, PRP4, PSBO1, PSBY, PSI-P, PSK3, PSK4, PTB3, PTM, PUB19,
PUB39, PUB45, PUM10, PUM4, PVA12, PXN, PYD1, PYK10, QRT3, QUL1, QWRF2, QWRF4, RABA2c, RABA5d, RABC2b, RABH1c, RALFL27, RAN1, RAP2.10, RAP2.2, RBE, RBL1, RBL2, RBOHB, RD19,
RD2, RD21A, RDM4, REV, RFNR1, RGF9, RGXT1, RHA1, RHA2B, RHD1, RHM1, RIC1, RIC10, RIC4, RID2, RIN4, RKD2, RKD3, RLK, RLP55, RNR2A, RNS1, ROPGEF3, ROPGEF4, RPH1,
RPL12-B, RPN13, RPT6A, RR12, RRA2, RRA3, RS2Z32, RSH4, RST1, RTFL12, RTFL14, RTFL19, RTFL5, RTM1, RTNLB3, RTV1, RUG2, RUP2, RUXF, SAG12, SAG20, SAG21, SAG29, SAH7, SAHH2,
SAUR21, SCAMP3, SCAMP5, SCAR4, SCE1, SCN1, scpl1, SCPL11, SCPL12, scpl2, scpl28, scpl40, SCRL16, SCRL24, SCRL8, SDE3, SDH4, SDP6, SEC15B, SERAT1;1, SERAT2;1, SEX1, SFR2, SGR5, SGS3,
SGT1B, SHH1, SIP4, SK 11, SK3, sks12, sks14, sks16, sks18, SKU5, SLK1, SMG7, SNOR111, SNRK2.1, SNRK2.5, SNRK2.7, SOG1, SOL1, SON1, SPL3, SPR1, SPS2, SPX4, SQE6, SRF3,
SRF6, SRG1, SSI2, ST4C, STI, STY8, SUB, SUC1, SUC5, SULTR1;3, SULTR3;2, SUMM2, SUS4, SUVR2, SVL1, SWEET11, SWN, SYP21, TADA, TBL14, TBL15, TBL2, TBL23, TBL25, TBL28,
TBL3, TBL34, TBL38, TBL39, TCP15, TCP16, TCP20, TCX2, TDT, THIC, TIFY7, TIM44-2, TKL, TO1, TOC64-III, TOC75-IV, TOE3, TOM22-V, TPD1, TPK4, TPPF, TPS10, TPS12, TPS8, TPST,
TRB1, TRFL9, TRM11, TRM20, TRM21, TRM23, TRM33, TRM82, TRXF1, TT1, TTG1, TUB1, TUB2, UBC23, UBC31, UBC37, UBP19, UBQ8, UGD1, UGD3, UGT71C5, UGT71D1, UGT74B1, UGT78D2, UGT84A2,
UGT84B2, UGT85A2, UGT89B1, UKL2, UMAMIT10, UMAMIT33, UMAMIT38, UMAMIT4, UMAMIT44, UMAMIT45, UMAMIT46, UMAMIT47, UNE12, UNE17, UXS3, VAMP725, VDAC3, VDAC5, VEP1, VHA-A3, VIM2, VPS60.2, VRN5, VSP1, VSR6,
VTC5, WIN2, WIP3, WLIM2a, WRKY10, WRKY27, WRKY3, WRKY65, XCT, XDH2, XLG3, XPB2, XTH14, XTH15, XTH2, XTH7, XYP2, Y14, YUC5, YUC7, ZAC, ZAR1, ZFP1, ZFP10, ZFP6,
ZIGA4, ZIP2, ZIP3, ZIP5, ZW2
